GO term: collagen binding involved in cell-matrix adhesion
Species: Danio rerio
Database: Gene Ontology annotations
Description: Any collagen binding that occurs as part of cell-matrix adhesion.
Identifier: GO:0098639
Parent terms: is a collagen binding; is a cell-matrix adhesion mediator activity
Aspect: molecular function
Evidence codes: IBA biological aspect of ancestor

Genes annotated directly (1):
- itgb1a (integrin subunit beta 1a): enables, IBA
